FOXO1 23066095 ChIP-Seq LIVER Mouse
Mus musculus, Enrichr library ChEA 2022

Study: PMID:23066095
Set type: target genes near binding peaks of a transcription factor in ChIP experiments
Resource: https://maayanlab.cloud/chea3/

Genes (276):
Itm2b, Rbm47, Stard10, Tgfbr1, Ahcy, Myl2, Nmral1, Shb, Xbp1, Rab20, Il2rb, Itpa, Plcxd2, Wsb2, Slc25a33, Serpina9, Met, Vav2, Phldb1, Amdhd1, Pafah1b2, Mycn, Gng7, Rnf215, Mast3,
Ell, Atp6v1a, Thada, Rpl37a, Ptpn1, Aspg, Mafg, Npy, Snx10, Nav2, Tpst2, F10, Ppp3cc, Oaf, Isy1, Abcg8, Tns4, Hivep2, Rbp1, Trib1, Rnf144b, Glt1d1, Med27, Tppp2, Gtpbp4,
Ano10, Dhcr7, Lrsam1, Khdrbs3, Flrt3, Usp29, Myo1e, Fndc3a, Notch1, Slc22a14, Naa20, Gpd1l, Id3, Elovl5, Thra, Dner, Pcsk4, Edf1, Gcm1, Lifr, Alpk3, Tob1, Naglu, Sc5d, Cebpa,
Ireb2, Apba1, Il12rb1, Rxra, Arhgap5, Retsat, Gnmt, Tomm40, Sema4b, Pbld1, Rnf135, Apoa5, Gata6, Sqstm1, Uggt2, Vps41, Klf3, Sh2d4a, Dusp16, Dyrk1a, Neil2, Pigl, Slc6a12, Ptprf, Ifngr2,
Eif4ebp3, Serpina5, Rps14, Slc45a1, Tbx3, B3galnt1, Map1lc3b, Mx2, Pfn4, Dgkg, Scp2, Cln8, Tsku, Nsmce4a, Enpp6, Afm, Prkab2, Stab2, Klf9, Tmem106b, Vps36, Pdk4, Ranbp10, Rreb1, Tns1,
Lhx6, Diras1, Rbm34, Dnajc11, St3gal1, Rnf39, Banp, Tgif1, Hacl2, Eif1, Tmem184b, Rabgef1, Osbpl1a, Rdh8, Eif4ebp2, Tox, Tecr, Cuedc2, Wdr81, Cyp17a1, Cyb5d1, Pln, Slain2, Abtb2, Dpp9,
Acaca, Tbc1d13, Ccnf, Dagla, Rmnd5a, Amfr, Agxt, Cycs, Figla, Tdrd7, Arpc2, Mettl14, D2hgdh, Socs2, Ppp1r3g, Fabp1, Stat5a, Lcmt1, Azgp1, Unc119b, Klf12, Pcdh1, Midn, Metap2, Dhrs9,
Cela2a, Mat1a, Cd300lg, Lenep, Als2cl, Wdr5, Shroom1, Ntsr2, Tekt5, Kalrn, Txn2, Enho, Map2k6, Trdmt1, Vps13b, Mgll, Brap, Cnpy3, Bcl6, Nr3c2, Susd1, C8a, Rad9b, Klf15, Ushbp1,
Dedd2, Atoh8, Slc22a23, Zfp36l1, Alas1, Pck1, Irf2bp2, Aldh1l1, Tom1l2, Mgat4b, Nfia, Otud4, Baiap2, Mad1l1, Sh3yl1, Pcgf3, Ebf1, Dgat2, Rasip1, Rassf6, Por, Mrpl28, Plg, Plekhg3, Azin1,
Heatr5a, Rmi1, Sox6, Cd28, Nrp2, Ankrd27, Ptpn13, Srrm3, Atl2, Bpgm, Grhpr, Slc4a3, Asap3, Ifnk, Zfand6, Ldhb, FUT10, Osgin1, Crcp, Ppid, Dand5, Pim3, Nr0b2, Dusp14, Foxn3,
Ttc39c, Htr3a, Tmem140, Rnpepl1, Igfbp1, Slc37a1, Ghr, Nrn1, Sardh, Egfr, Blm, Gse1, Lemd2, Zbtb16, Foxo3, Elf2, Sipa1l2, Ncald, Nampt, Rbpms, Cyp24a1, Rassf1, Slc30a8, Ung, Tnfrsf1b,
Slc29a1
